Human Inh L1 LAMP5 BMP2
Homo sapiens, Enrichr library Allen Brain Atlas 10x scRNA 2021

Set type: marker genes of a cell type
Resource: https://portal.brain-map.org/

Up-regulated or higher (26):
PDSS1 NR2F1 BMP6 DNAJC12 LOC105379067 ADGRB1 LOC101927613 LOC101927768 OCA2 PRDM5 POT1-AS1 TMBIM4 RGMB FAT1 IRF2BP2 CALR FREM1 CDC5L CDO1 HOMER2 CCNH SLC1A1 SNCAIP IL6ST CACNA1B
SCRG1

Down-regulated or lower (48):
ACTB, ADD3, AGO2, ARHGAP20, ARHGAP26, ASIC2, ASTN2, ATRNL1, B4GALT6, CADM1, CDH10, CLVS1, CNKSR2, COX7C, EDIL3, EML6, EVI5, GAB2, GLRB, IGF1R, KHDRBS2, KIAA1217, KLHL29, LRCH1, MMP16,
NR3C1, NTRK3, ODF2L, OPCML, PACRG, PAM, PPARGC1A, PRICKLE1, PTPRG, PTPRR, RUNDC3B, SGSM1, SLC24A2, SLC4A8, ST8SIA5, STARD13, STMN2, SYBU, TMEM178A, TNIK, TRIM9, VSNL1, ZFPM2
